Organism: Homo sapiens
Source: Enrichr library BioPlex 2017
Set type: proteins that physically interact with the named protein or belong to its complex
Resource: http://bioplex.hms.harvard.edu/

Genes (15):
- CCDC88A (coiled-coil and HOOK domain protein 88A)
- CHRM3 (cholinergic receptor muscarinic 3)
- CLNS1A (chloride nucleotide-sensitive channel 1A)
- COPRS (coordinator of PRMT5 and differentiation stimulator)
- GPR156 (G protein-coupled receptor 156)
- HERC2 (HECT and RLD domain containing E3 ubiquitin protein ligase 2)
- MISP (mitotic spindle positioning)
- NCBP3 (nuclear cap binding subunit 3)
- PRICKLE3 (prickle planar cell polarity protein 3)
- PRKCI (protein kinase C iota)
- PRMT5 (protein arginine methyltransferase 5)
- PTGER3 (prostaglandin E receptor 3)
- RIOK1 (RIO kinase 1)
- RPS27A (ribosomal protein S27a)
- TRIM41 (tripartite motif containing 41)

Set: FARP2
